calmodulin-activated 3',5'-cyclic-GMP phosphodiesterase activity
Bos taurus, Gene Ontology annotations

Catalysis of the reactions: nucleoside 3',5'-cyclic GMP + H2O = GMP + H+; this activity is activated by binding to calcium-bound calmodulin.

Identifier: GO:0048101
Synonyms: calcium- and calmodulin-regulated cGMP-specific phosphodiesterase activity; calcium- and calmodulin-regulated cyclic-GMP phosphodiesterase activity; calcium/calmodulin-regulated cGMP-specific phosphodiesterase activity
Parent terms: is a 3',5'-cyclic-GMP phosphodiesterase activity
Aspect: molecular function
Evidence codes: IDA direct assay; IEA electronic annotation

Genes annotated directly (2):
- PDE1A (phosphodiesterase 1A): enables, IDA PMID:7568196; IEA
- PDE1B (phosphodiesterase 1B): enables, IDA PMID:7568196
